Organism: Homo sapiens
Source: Harmonizome dataset GO Biological Process Annotations 2023
Set type: biological process
Association: gene-biological process associations from curated gene annotations
Measurement: association by literature curation

Genes (10):
SLC30A8, ERO1B, ERN1, IDE, YIPF5, SLC30A5, CELA2A, CEACAM1, P4HB, PCSK2

Gene list: insulin metabolic process
The chemical reactions and pathways involving insulin. (Gene Ontology, GO_1901142)
Link: http://amigo.geneontology.org/amigo/term/GO_1901142
